# adult midgut region R3a

Organism: Drosophila melanogaster
Source: Alliance of Genome Resources curated wild-type expression

Subregion at the anterior end of the adult midgut region R3. It is composed of copper cells (cuprophilic cells) interspersed with interstitial cells. The posterior region R3b is distinguishable from R3a by gene expression.

Genes expressed here (4):
- Dad (Daughters against dpp): (adult stage, in situ reporter) PMID:23733344
- Delta (delta): (adult stage, in situ reporter) PMID:23733344
- lab (labial): (adult stage, immunohistochemistry) PMID:23733344
- upd3 (unpaired 3): (adult stage, in situ reporter) PMID:23733344

Identifier: FBbt:00110898
Synonyms: region B of the adult middle midgut
Parent terms: is a adult midgut region; part of adult midgut region R3ab
